# CTBP2 25329375 ChIP-Seq LNCAP Human

Organism: Homo sapiens
Source: Enrichr library ChEA 2022
Set type: target genes near binding peaks of a transcription factor in ChIP experiments
Resource: https://maayanlab.cloud/chea3/

Genes (790):
A2ML1, AASS, ABCB5, ABHD12, ABI3BP, ACBD3, ACO1, ACSL6, ACSS3, ACTBL2, ACTL7B, ACTL9, ACTRT2, ADAM30, ADAMTS19, ADAMTS20, ADAMTS6, ADAMTSL1, ADCK1, ADCK2, ADCY5, ADCY7, ADCY8, ADRA2A, AEBP2,
AGBL1, AGBL4, AGTR1, AHSA1, AJAP1, AKR1C2, ALG10, ALG10B, ALPK3, ALX1, ANGEL2, ANKLE1, ANKRD20A1, ANKRD30A, ANKRD30B, ANKRD7, ANKS4B, ANO10, ANXA1, AP2M1, ARAP2, ARFGAP3, ARHGEF11, ARHGEF5, ARHGEF7,
ARID1A, ARID5A, ARL4A, ARPP21, ASPN, ASTN2, ATP1A2, ATP2A3, ATP8B4, ATRNL1, ATXN1, ATXN2, AVPR1A, AZI2, B3GALT2, B3GAT1, BARX2, BASP1, BATF3, BCHE, BCL2, BEND5, BEST3, BLVRB, BMP6,
BPY2C, BSN, BTBD19, BTBD3, C8B, CA8, CABLES1, CACNA1A, CACNA1C, CADM2, CAMK2B, CAP2, CAPN1, CARNS1, CARTPT, CASD1, CBLN4, CCDC85C, CCNG1, CD163, CD180, CD58, CDC14C, CDC42BPB, CDH10,
CDH12, CDH2, CDH20, CDH4, CDH6, CDH7, CDH8, CDK5R1, CDK6, CDKL1, CEACAM4, CEACAM5, CEP164, CFHR5, CHD6, CHD9, CHL1, CHORDC1, CHST8, CLDN23, CLEC14A, CLINT1, CMC1, CNTN5, CNTN6,
CNTNAP2, COL11A1, COL12A1, COL5A1, COQ7, CORO1C, CP, CPSF6, CSMD1, CSMD2, CST7, CTNNA2, CTNNA3, CTNND1, CUL2, CWH43, CXADR, CXCL12, CXXC4, CYB5B, CYLC2, CYP26A1, CYP26C1, CYP2E1, DAD1,
DAPK2, DCC, DCTN5, DCUN1D1, DDHD1, DDI1, DDX10, DEFB125, DEFB4A, DHRS3, DHX32, DHX35, DIAPH3, DIO2, DIRAS3, DISP1, DLGAP1, DMAP1, DMRTA1, DNAH14, DNAH5, DNAH9, DNAJC1, DNAJC10, DNAL4,
DOC2B, DOK5, DPH5, DPP6, DPT, DRD1, DSCAM, DSEL, DUSP26, DUX4, DYNC1I1, DYNC2H1, EBF3, EDEM1, EDIL3, EEPD1, EFHB, EFHC1, EFNA5, EGLN1, EGLN3, EID3, EIF2AK3, EIF3H, ELAVL2,
ELFN2, ELL, EMB, EMILIN3, ENAH, ENO1, ENPP2, EPHA3, EPHA6, ERCC4, ERP29, ESRRG, ETV1, ETV3, EVI5, EXT1, EYA4, EYS, FADS2, FAM110C, FAM111B, FANK1, FASLG, FAT3, FBN2,
FBXO15, FBXO21, FBXO32, FBXO4, FBXO7, FBXW2, FCGR3B, FCHSD2, FCRL2, FCRL4, FERD3L, FERMT2, FGF14, FGF20, FGGY, FHIT, FHOD3, FLRT2, FLRT3, FOLH1, FOLR1, FRYL, FSTL4, FTH1, FTMT,
FUT8, FZD1, FZD8, GABRG1, GABRG2, GALC, GALNT11, GALNT2, GALNT8, GALNTL5, GAPVD1, GAS1, GATA3, GBE1, GCNT4, GDA, GDF6, GDNF, GFRA2, GLIPR2, GLT1D1, GLYAT, GNAQ, GNAZ, GNB5,
GNG2, GOLGA6L6, GOT2, GPATCH8, GPC6, GPHN, GPR101, GPR149, GPR26, GPR52, GRAMD1B, GREM2, GRIA4, GRIK2, GRIK3, GRIN2A, GRIN3A, GRM3, GRM8, GSC, GSDMC, GSR, GXYLT1, GYPC, GZMB,
HCN1, HELB, HGF, HIF1A, HLTF, HMGB4, HMGCR, HS3ST2, HS3ST3A1, HS3ST4, HSD17B3, HSPA6, HUS1B, IBTK, ID4, IFI16, IFI27, IGFBP1, IGSF11, IL12A, IL20, IL20RB, IMMP2L, INTS2, INTU,
IRF2BP2, IRS4, IRX1, IRX3, IRX5, ISL1, ISL2, ISM2, ITGA8, JRKL, KBTBD3, KCNA3, KCNA4, KCNB2, KCND2, KCNH1, KCNIP3, KCNJ12, KCNJ15, KCNK2, KCNK6, KCNQ3, KCNT2, KCNV1, KCTD15,
KCTD3, KHDRBS3, KIAA0040, KIF13B, KIF20B, KIF26B, KIF2C, KIF4B, KIR3DL2, KIRREL3, KLF9, KRTAP19-5, KSR2, L3MBTL4, LACRT, LAMA1, LCOR, LEPROT, LGALS8, LHX1, LHX8, LIPH, LMAN1, LMNB1, LMO4,
LMOD3, LMX1B, LPAR1, LPGAT1, LPIN2, LRFN5, LRIG3, LRP12, LRRC40, LRRC4C, LRRC7, LRRN2, LRRTM3, LSM5, LYAR, LYPLAL1, LZTS1, MACROD2, MAFB, MAGI2, MAN1A1, MAP1LC3C, MAP4, MAX, MBIP,
MBP, MC4R, MDGA2, MED28, MEF2C, MEOX2, MEP1B, METTL4, MEX3C, MLF2, MMEL1, MOCOS, MPDZ, MPPED2, MRGPRX3, MS4A6E, MSX2, MTA2, MTF1, MTF2, MTFR1, MUC16, MUC4, MYL2, MYO3A,
MYO5B, MYOM2, NAA35, NAALADL2, NBEA, NCAM1, NCAM2, NCOA3, NCOR2, NDRG4, NECAB1, NEGR1, NELL1, NEURL3, NGF, NKX2-8, NLRP1, NOL4, NOMO3, NOS1, NOVA1, NPAS3, NPC2, NPHP4, NRARP,
NRG1, NRG3, NRXN1, NTS, NUBPL, NUDT12, NUP50, NXPH1, OCIAD1, OCIAD2, OLFML1, OPCML, OR11H1, OR11H12, OR1A1, OR1A2, OR4A47, OR4C15, OR4F21, OR52N1, OR56B1, OR9I1, OTOL1, OTUD1, OXTR,
PATE1, PBX1, PCDH10, PCDH15, PCDH20, PCLO, PCSK1, PCSK2, PDCD6IP, PDE3A, PDE3B, PDE7A, PDGFA, PDGFD, PDK4, PDZRN3, PFKP, PGR, PHLDA1, PHLDB2, PI4KB, PID1, PIGH, PIK3R1, PKIA,
PKN2, PLCL2, PLEKHG4B, PLOD2, PLXNA2, PMEPA1, PNOC, POLA2, POLR3B, POM121L12, POTEA, POTEH, PPP1R16B, PRB1, PRDM14, PRDM6, PRELID2, PRICKLE1, PRIM2, PRKACG, PRKAG2, PRKAR2B, PRKCH, PRKCQ, PROM2,
PROX1, PRPF40A, PRR16, PRR20B, PRRX2, PRSS55, PTER, PTGER4, PTH, PTH2R, PTPRD, PTPRF, PTPRU, PTRH2, PURG, R3HCC1, RAB11A, RAB38, RAD51AP2, RAD54L, RAD54L2, RAG2, RALYL, RAPGEF6, RASEF,
RASSF9, RBBP6, RERGL, RFX4, RGS13, RGS6, RIMS1, RIMS2, RIT2, RNASEH2A, RNF122, RNF19B, RNF38, ROBO1, RPH3AL, RPL10L, RPS13, RPS6KC1, RPS8, RRAGC, RSL24D1, RSPO4, RSU1, RUMY2, RUMY4,
RWDD3, RYR3, SACK1H, SAMSN1, SARDH, SART1, SATB1, SCAPER, SEC23A, SEC23IP, SEL1L, SEMA3C, SEMA3D, SEMA5A, SEMA6A, SERPINB13, SESTD1, SETBP1, SETMAR, SFMBT2, SGCD, SGIP1, SGMS2, SHANK2, SHE,
SHISA9, SI, SIGLEC15, SLC12A6, SLC16A7, SLC22A6, SLC25A17, SLC27A6, SLC2A4RG, SLC31A2, SLC38A4, SLC38A6, SLC5A9, SLC6A15, SLCO1C1, SLCO4C1, SLCO5A1, SLIT3, SLITRK6, SMARCA2, SMC3, SMC5, SMO, SMOC1, SMTN,
SMYD2, SNAI1, SNTG1, SNTN, SNX16, SNX27, SOCS6, SORCS1, SORL1, SOSTDC1, SOX2, SOX5, SOX6, SOX9, SP4, SP8, SPACA3, SPATA12, SPATA21, SPC25, SPIN1, SPIN4, SPPL2A, SPRR2G, SPRY3,
SPTLC3, SRP9, SRPK2, SRRM4, SSBP1, SSBP3, SSH2, ST3GAL4, ST8SIA4, STAB2, STAC, STAM, STARD4, STK17B, STT3B, STX10, STYX, SULF2, SUMO1, SUSD3, SUSD4, SV2C, SYCE1, SYN2, SYN3,
SYT10, SYT6, TACR3, TAF4B, TAF9, TANK, TAX1BP1, TBCEL, TBX3, TCERG1L, TCF7L2, TET1, TFAP2C, TFEC, TGM2, TIMP3, TLE1, TLR4, TMEM100, TMEM106B, TMEM114, TMEM126B, TMEM128, TMEM132B, TMEM132C,
TMEM132E, TMEM161B, TMEM200C, TMEM232, TMEM53, TMEM63C, TOX, TOX3, TP53TG3, TPRG1, TRAFD1, TREX1, TRH, TRHR, TRIM48, TRPA1, TRPC4AP, TRPC7, TSEN15, TSPAN12, TTLL5, TTYH2, TUSC1, TUSC3, TXNDC5,
TYRP1, UBE3A, UGT2B4, UMPS, UNC5D, UPK1A, USP14, USP47, VAV3, VAX1, VGLL3, VRK1, VWA5B2, VWC2, WARS2, WDR3, WDR7, WIZ, WSB1, XPNPEP1, XYLT1, YIPF7, YTHDF3, ZBED2, ZBTB10,
ZBTB38, ZDHHC17, ZDHHC21, ZFAND5, ZFHX4, ZFP64, ZFPM2, ZFYVE9, ZHX2, ZKSCAN2, ZMAT4, ZMYM6, ZNF208, ZNF232, ZNF236, ZNF254, ZNF257, ZNF266, ZNF334, ZNF430, ZNF433, ZNF507, ZNF512, ZNF518A, ZNF532,
ZNF558, ZNF562, ZNF563, ZNF595, ZNF608, ZNF644, ZNF664, ZNF705G, ZNF716, ZNF717, ZNF829, ZNF831, ZPBP, ZWINT, ZXDA

Study: PMID:25329375
